microRNA set: glucose 6-phosphate metabolic process (GO:0051156)
Species: Mus musculus
Database: miEAA, GO Annotations indirect mature

microRNAs (20):
- mmu-miR-127-3p
- mmu-miR-129-1-3p
- mmu-miR-129-2-3p
- mmu-miR-15a-5p
- mmu-miR-181b-5p
- mmu-miR-1896
- mmu-miR-1969
- mmu-miR-3071-5p
- mmu-miR-329-3p
- mmu-miR-3473c
- mmu-miR-362-3p
- mmu-miR-384-3p
- mmu-miR-466f-3p
- mmu-miR-466i-3p
- mmu-miR-466m-3p
- mmu-miR-466o-3p
- mmu-miR-5119
- mmu-miR-541-5p
- mmu-miR-582-3p
- mmu-miR-717
